Organism: Homo sapiens
Source: Harmonizome dataset HPO Gene-Disease Associations
Set type: phenotype
Association: gene-phenotype associations by mapping disease genes to disease phenotypes
Measurement: association by data aggregation

Genes (99):
- AASS (aminoadipate-semialdehyde synthase)
- ABCD4 (ATP binding cassette subfamily D member 4)
- ACADM (acyl-CoA dehydrogenase medium chain)
- AGK (acylglycerol kinase)
- ALDH4A1 (aldehyde dehydrogenase 4 family member A1)
- ALDOB (aldolase, fructose-bisphosphate B)
- AMT (aminomethyltransferase)
- ARG1 (arginase 1)
- ASL (argininosuccinate lyase)
- ATP5F1E (ATP synthase F1 subunit epsilon)
- ATP7B (ATPase copper transporting beta)
- ATPAF2 (ATP synthase mitochondrial F1 complex assembly factor 2)
- BCS1L (BCS1 ubiquinol-cytochrome c reductase complex chaperone)
- CAMKMT (calmodulin-lysine N-methyltransferase)
- CASR (calcium sensing receptor)
- CBS (cystathionine beta-synthase)
- CLCN5 (Cl-/H+ antiporter 5)
- COA5 (cytochrome c oxidase assembly factor 5)
- COX10 (cytochrome c oxidase assembly factor heme A:farnesyltransferase COX10)
- COX14 (cytochrome c oxidase assembly factor COX14)
- COX20 (cytochrome c oxidase assembly factor COX20)
- COX6B1 (cytochrome c oxidase subunit 6B1)
- CPS1 (carbamoyl-phosphate synthase 1)
- CTH (cystathionine gamma-lyase)
- CTNS (cystinosin, lysosomal cystine transporter)
- CYP27B1 (cytochrome P450 family 27 subfamily B member 1)
- DGUOK (deoxyguanosine kinase)
- DHTKD1 (dehydrogenase E1 and transketolase domain containing 1)
- DLD (dihydrolipoamide dehydrogenase)
- DNAJC19 (DnaJ heat shock protein family (Hsp40) member C19)
- EHHADH (enoyl-CoA hydratase and 3-hydroxyacyl CoA dehydrogenase)
- ETFA (electron transfer flavoprotein subunit alpha)
- ETFB (electron transfer flavoprotein subunit beta)
- ETFDH (electron transfer flavoprotein dehydrogenase)
- FAH (fumarylacetoacetate hydrolase)
- FARS2 (phenylalanyl-tRNA synthetase 2, mitochondrial)
- FASTKD2 (FASTK mitochondrial RNA regulator 2)
- FH (fumarate hydratase)
- FTCD (formimidoyltransferase cyclodeaminase)
- GALE (UDP-galactose-4-epimerase)
- GALT (galactose-1-phosphate uridylyltransferase)
- GCSH (glycine cleavage system protein H)
- GLDC (glycine decarboxylase)
- GLYCTK (glycerate kinase)
- GRHPR (glyoxylate and hydroxypyruvate reductase)
- GUCY2D (guanylate cyclase 2D, retinal)
- HCFC1 (host cell factor C1)
- HGD (homogentisate 1,2-dioxygenase)
- HIBCH (3-hydroxyisobutyryl-CoA hydrolase)
- HMGCL (3-hydroxy-3-methylglutaryl-CoA lyase)
- IVD (isovaleryl-CoA dehydrogenase)
- LMBRD1 (LMBR1 domain containing 1)
- MCCC2 (methylcrotonyl-CoA carboxylase subunit 2)
- MMACHC (metabolism of cobalamin associated C)
- MMADHC (metabolism of cobalamin associated D)
- MOCS1 (molybdenum cofactor synthesis 1)
- MOCS2 (molybdenum cofactor synthesis 2)
- MTHFR (methylenetetrahydrofolate reductase)
- MTR (5-methyltetrahydrofolate-homocysteine methyltransferase)
- MTRR (5-methyltetrahydrofolate-homocysteine methyltransferase reductase)
- NAGA (alpha-N-acetylgalactosaminidase)
- NEU1 (neuraminidase 1)
- OCRL (OCRL inositol polyphosphate-5-phosphatase)
- OTC (ornithine transcarbamylase)
- PAH (phenylalanine hydroxylase)
- PCCA (propionyl-CoA carboxylase subunit alpha)
- PCCB (propionyl-CoA carboxylase subunit beta)
- PET100 (PET100 cytochrome c oxidase chaperone)
- PEX1 (peroxisomal biogenesis factor 1)
- PEX5 (peroxisomal biogenesis factor 5)
- PLOD2 (procollagen-lysine,2-oxoglutarate 5-dioxygenase 2)
- POLG (DNA polymerase gamma, catalytic subunit)
- PPM1B (protein phosphatase, Mg2+/Mn2+ dependent 1B)
- PREPL (prolyl endopeptidase like)
- PRODH (proline dehydrogenase 1)
- RRM2B (ribonucleotide reductase regulatory TP53 inducible subunit M2B)
- SERAC1 (serine active site containing 1)
- SLC19A2 (solute carrier family 19 member 2)
- SLC1A1 (solute carrier family 1 member 1)
- SLC2A2 (solute carrier family 2 member 2)
- SLC34A1 (solute carrier family 34 member 1)
- SLC36A2 (solute carrier family 36 member 2)
- SLC3A1 (solute carrier family 3 member 1)
- SLC6A19 (solute carrier family 6 member 19)
- SLC6A20 (solute carrier family 6 member 20)
- SLC7A9 (solute carrier family 7 member 9)
- SPINK5 (serine peptidase inhibitor Kazal type 5)
- SQSTM1 (sequestosome 1)
- SUCLA2 (succinate-CoA ligase ADP-forming subunit beta)
- SUCLG1 (succinate-CoA ligase GDP/ADP-forming subunit alpha)
- TACO1 (translational activator of cytochrome c oxidase I)
- TAT (tyrosine aminotransferase)
- TK2 (thymidine kinase 2)
- TMEM70 (transmembrane protein 70)
- TNFRSF11A (TNF receptor superfamily member 11a)
- TNFRSF11B (TNF receptor superfamily member 11b)
- UMPS (uridine monophosphate synthetase)
- VIPAS39 (VPS33B interacting protein, apical-basolateral polarity regulator, spe-39 homolog)
- VPS33B (VPS33B late endosome and lysosome associated)

Gene list: aminoaciduria
An increased concentration of an amino acid in the urine. (Human Phenotype Ontology, HP_0003355)
Link: http://compbio.charite.de/hpoweb/showterm?id=HP:0003355
